mesenchyme derived from head neural crest
Danio rerio, Alliance of Genome Resources curated wild-type expression

Identifier: ZFA:0000787
Parent terms: is a head mesenchyme
Aspect: zebrafish anatomy

Genes expressed here (3):
- dlx2a (distal-less homeobox 2a): (Segmentation:14-19 somites, RNA in situ) PMID:15509770
- hoxa3a (homeobox A3a): (Segmentation:26+ somites, RNA in situ) PMID:15581882
- hoxb3a (homeobox B3a): (Segmentation:26+ somites, RNA in situ) PMID:15581882
